Disease: Mullerian aplasia and hyperandrogenism
Species: Mus musculus
Database: Alliance of Genome Resources disease annotations
Description: A disorder of sexual development characterized by primary amenorrhea, an underdeveloped or absent uterus, and clinical hyperandrogenism that has material basis in heterozygous mutation in the WNT4 gene on chromosome 1p36.12.
Identifier: DOID:0111526
Synonyms: Mullerian duct failure and hyperandrogenism; WNT4 deficiency
Parent terms: is a autosomal dominant disease; is a hyperandrogenism; is a disorder of sexual development
Evidence codes: IEA electronic annotation

Associated genes (1):
- Wnt4 (WNT family member 4): implicated via orthology, IEA based on WNT4 (Hsa)
